# metachromatic leukodystrophy

Organism: Drosophila melanogaster
Source: Alliance of Genome Resources disease annotations
Evidence codes: IEA electronic annotation

A sphingolipidosis characterized by the accumulation of sulfatides in cells, especially the myelin producing cells of the nervous system.

Associated genes (2):
- Sap-r (Saposin-related): implicated via orthology, IEA based on PSAP (Hsa), Psap (Mmu)
- CG1572 (uncharacterized protein): implicated via orthology, IEA based on MAL (Hsa)

Identifier: DOID:10581
Synonyms: ARSA deficiency; arylsulfatase A deficiency; Arylsulfatase A Deficiency Disease; Cerebral sclerosis, Diffuse, Metachromatic Form; cerebroside sulfatase deficiency; Cerebroside Sulphatase Deficiency Disease
Parent terms: is a sphingolipidosis; is a Sulfatidosis; is a Hereditary Central Nervous System Demyelinating Diseases
Child terms with annotated genes: combined saposin deficiency (1)
